Organism: Homo sapiens
Source: Enrichr library TISSUES Curated 2025 (part 4 of 6)
Set type: genes or proteins expressed in a tissue or cell type
Resource: https://tissues.jensenlab.org/Search

Genes, continued:
PAX4, SENP7, TEX10, MRM3, MYOG, GHSR, UPK3BL1, NRXN2, EPHB4, PTPN6, CDK19, CDC14C, TFEB, CIMIP4, MYL7, PFKFB1, PTPRN, TIAL1, EPS8, SNTB1, MMS19, STON2, UBTD2, CCHCR1, LIMS4,
SNAPC3, VMA12, TRPC5, TRIM8, IL3RA, UBR7, CACNB1, HAUS4, EHD1, MAGEA11, P2RX4, ZC3H18, CEP350, ZFYVE19, ZSCAN18, LDLR, GDPD1, ABLIM3, TMEM63C, UPP1, BCL2L11, ZNF614, OLA1, PF4, RORB,
RNF186, EXOC6, WTAP, SCOC, MTUS2, IRF1, ZNF575, COX20, PCYOX1L, NDUFS2, RPL3, H2BW1, PHF20, WIPI1, CLSTN2, LIME1, SERP2, ANKRD17, SLTM, RSPH10B, ARHGEF10L, OTUD6A, HCAR2, RPRML, NRCAM,
MAP4K3, SLURP2, DNAJB2, THAP8, SYNE2, GPR39, FAM174A, INHBE, MPZL3, TMEM167B, ADCK2, HMGCS1, RCL1, STAC, UNC5D, SMCO1, LIM2, BNIP3, CRNN, PDZD4, GNG13, ZNF329, AGBL4, WDR93, FAM13A,
PSMB5, DENND10, CTTNBP2, MASP2, THOC7, IFT22, SMAP1, LAMC1, NDFIP1, PPP1R11, ZNF347, ZNF34, KIAA2013, CCL4L2, SLC29A1, COPS6, FNBP1L, NUBPL, CFAP45, KIAA0319, TRPM7, ISG15, RPL38, HSBP1, CD47,
XRCC1, NPR1, GNRHR, AADAT, MNMIP1, SLC4A7, GH2, WHAMM, SLC16A9, RPL6, CABLES1, ZNF670, GNB5, CD1B, SHFL, GFPT1, MED31, PLEKHF2, PDPK1, PAPPA, NREP, ABCC5, BBS7, NADSYN1, USP35,
NAA35, GPBP1L1, NEK9, CDPF1, ALX1, ZNF334, KBTBD12, ASIC3, ASB1, AMACR, ECRG4, CCDC159, RGMA, NWD1, THG1L, SH3GL2, TMEM92, MAP3K19, PAG1, ARPC1B, CHAC2, FGFBP2, SLCO6A1, SELENOO, DDTL,
IL6, OR2H1, FAM209B, RSRC1, ISCU, MTSS1, RPS6KL1, TMEM220, AGAP2, AGBL3, MAD1L1, INHBB, RAI2, LRFN1, PCDH18, TAGLN3, KRTDAP, AP3D1, TRMT1L, HDAC9, INSL5, OGFR, MRPL16, GOSR2, TP53RK,
PPP1R2, RAB21, TRAP1, EEF1G, VPS72, NOL3, TRPM2, SLN, KRT23, KRT9, SPRR3, EPN1, RFTN1, IZUMO2, TRAPPC13, QDPR, MAP3K7CL, INHBC, IPPK, SAP25, MTERF4, RAG2, CNKSR1, JMJD8, IL7,
STON1, FIG4, NDUFA3, CMC2, THBS3, SDCBP, SHKBP1, CYP7B1, KPNA5, TCIRG1, CLASP1, MTLN, PITX1, ANAPC7, FGGY, RFX4, XXYLT1, INVS, ZNF10, TMPRSS13, MGAT5, LRBA, CEP164, APMAP, FMOD,
CELF2, COL12A1, FANCE, PRMT2, TMCC2, NRBF2, CLPX, LDOC1, SLC9A2, CEACAM21, ZNF460, DBNDD1, TRIM51, BSPH1, COL11A2, PCCA, ATP8A1, ASTE1, CARD14, FKBP6, FASTK, CD28, PSME2, PSEN2, UTP14A,
DNAJC12, CCN2, TSPAN7, PMFBP1, KRTAP12-2, CARD9, B3GNT3, ST8SIA2, MOBP, HMX2, GRB2, GTPBP4, LRFN5, POLR3GL, BMPR1A, HDAC7, ABHD5, VPS13B, KRTAP24-1, ORC4, CENPL, CEMIP2, ALKBH4, PLA2G12A, PEX5,
DNAJA1, IFNA2, CAV2, RNF11, ZNF716, SLC17A9, UROS, BBOX1, VNN1, MED18, UFC1, AKAIN1, VIPAS39, HEXA, IVL, NUTM1, FBXO28, SNX15, ZNF625, BRK1, UNC5A, DDX3X, PLEKHB1, RETNLB, KIF18B,
SAMD1, DCBLD1, PXMP2, TAF8, CNBD2, PIK3R5, ZHX2, TRIM23, CRLF3, CHAF1B, VGF, KRTAP4-9, SLIT3, CTHRC1, OR56B1, S100A9, IPO11, DENND6B, SPATA22, SLC25A48, TAC1, ARMC12, NUDT7, PITHD1, C1QB,
CTBP1, SENP5, KRTAP9-8, SH2D2A, CPNE5, PHF21A, RUBCNL, C1QBP, TRPV2, SFXN4, IFI27L2, PCDHGA4, ACAD8, TCEANC, TSPAN17, TLL2, SRGAP2, ANLN, GRIPAP1, RERE, TRIOBP, ELL3, SBSN, GTF3C1, ARCN1,
DCDC2, OR5H14, HIF3A, RASD2, FBXO3, NHP2, MAP1S, METAP1, ZNF829, GJA8, LMAN2L, SPINT1, TCEAL4, ELAPOR2, PRELID1, MRLN, SELE, TP53INP2, CARD19, OARD1, MAPT, ZNF14, EDEM2, MEX3D, SOCS3,
PPBP, GDAP1, OR2S2, UNKL, ELOVL3, EVA1A, TBC1D30, S100A1, TWSG1, DUS2, DYDC1, TYRP1, SLC30A4, RHEB, GRIN2D, POGZ, EFEMP2, MSMB, IFT56, GFM1, ALG9, KIF1B, BROX, PHACTR3, SHANK2,
DNAAF19, SLCO2A1, CA12, ISCA2, ELAVL3, MUC13, KRT73, TLCD3B, ACVR1, FRS2, PPP4R4, NHSL1, COPS2, BCL2L12, PEDS1, KLHL34, H6PD, GABRP, PCDHGA3, SSX2B, NT5C3B, DAZ4, TAFA3, CTSF, IFI6,
TUBB4A, GPSM3, XPO6, THOC6, MAPK6, UGT2A3, SPATA31A7, STK36, GP6, MSH6, HEBP1, ZNF419, BLCAP, RANBP6, LETM2, MIS18BP1, ATP6V1C1, HEPACAM, AKR1C4, TOP1, MKS1, ABCC6, AXIN2, CLDN7, FRG1,
PBK, SLC44A1, SAMSN1, TMC3, APAF1, ZNF106, IL24, BCAN, MIER1, GJB3, CMIP, EMC4, PGAP1, CPNE9, OGDH, HEPACAM2, PITPNM1, RAB14, LONRF1, FGF12, USP25, LONP2, FAF2, CRYBB2, OSCAR,
NFAM1, ZNF664, CLUL1, HECA, PRKCSH, NRDE2, RFC3, SLC7A1, PRRX2, SLC9A9, DNAJC7, SLC22A23, BEND7, SLC35F6, TNS2, HTR3B, RYR1, DCDC1, PADI1, SUMO1, PHB1, FRZB, GDPD3, DRC10, ADCY9,
ZDHHC1, TRIM66, SLC25A17, CLCNKA, KAT2A, TBC1D19, GGT6, NRF1, ABHD2, TENT5A, RARA, PBLD, RNF122, RGS22, TET2, CAPNS1, KRT17, COX6B2, DCAF12L1, SELENOW, ITGA11, TAF5, TBCB, EXOC4, STEAP4,
DLGAP1, MYH8, FBLIM1, LMNB1, VAMP2, YAP1, VPS33A, ANKRD34A, TLE3, INO80C, ADH6, SUMF1, PPP1R3B, MRPS18C, FAT4, TMEM248, TMEM151B, MGA, DRC2, SLC9A5, PNPLA3, GRAMD1B, TRIM32, CD93, OXCT2,
YIF1B, VPS13C, OR2Z1, ZNF83, ZDHHC18, PIGV, PLA2G4C, STEAP2, GPLD1, SLC1A2, PIK3AP1, IFIH1, MUC6, GLG1, TNIP1, DNAL1, ISL2, TMEM42, ABCA7, HTN3, COX15, TYW1, DHX34, TTYH2, PPP1R14A,
ATP10D, NDUFAF6, MTHFSD, KRTAP8-1, STAC3, PCDH1, CST9L, CD1E, RAD50, HSFY2, RBP3, FAM9B, C1GALT1C1, WBP2NL, MGST1, SRSF3, SETMAR, ANAPC5, ANK1, TMEM131L, WFDC11, THAP3, CTBP2, COL4A3, CLASRP,
MROH7, FCN1, ZNF136, TMEM9B, DDX39A, CAPN1, S100A7A, URB1, WASL, REEP1, MED12L, CARS1, KLRC4, PSMC3, PROCR, TMEM8B, GTPBP8, TRPV4, SLC46A1, RAB33A, PGF, BIK, ETFB, SMIM43, CTBS,
SCML2, GCNT2, ARL14EP, ACD, C2CD4A, OR1C1, IPO7, COX7A2L, INO80B, SERPINF2, GNE, PARD6B, TROAP, MUC4, NFE2L1, GFRA1, ADAD1, SLC39A4, NOSTRIN, VPS33B, CDK10, ADAMTS4, GALT, TSPAN4, AP1S1,
EIF2AK4, SEMA4D, OSBPL11, SHISAL2A, MED8, RAB39B, SHLD2, ICMT, SMIM14, ZNF146, BMP2K, POLDIP3, GORASP1, AASDHPPT, STK24, BARX1, ETV5, CELA2A, DMBT1, ARFGAP3, PLEKHN1, POU5F2, FKBP8, KRT10, ZNF107,
RPP25L, DNAJA4, BLOC1S1, AMELX, CAPN12, RASSF8, VANGL1, NUP62CL, NIPAL3, CDH26, RPE65, MCPH1, DIXDC1, UCP1, P2RY14, PANK3, HNRNPUL1, SLC5A12, SCAMP3, SLCO1A2, YES1, DNAH3, PDZK1, TNFSF9, SAAL1,
PCDHGA10, ADORA2A, KIF15, ZHX1, PLA2G7, ATE1, ZC3HAV1L, LOX, TRIM27, SYS1, NARS2, SYT4, CHRNB3, STX3, TMX1, SLC24A4, PCDHGA1, NFKBIZ, CELA3B, ZNRF3, NAB2, TBC1D3B, DNAJC25, CHI3L2, GRIA4,
WDR35, RSPH4A, EIF3I, CDC42SE2, UGP2, PUF60, F8A3, PRXL2B, CRYBG1, PGAM4, PSMD5, WDR91, METRNL, DEK, CA2, DNAI1, SCN8A, TULP1, STIP1, PLAC9, CCDC89, ANGEL1, RGL2, GALNT8, WDR83OS,
IL9, ACSBG1, GSTM3, DSCC1, NQO1, LPIN2, KRT14, WASHC4, TPP2, ITFG1, EVI5L, DGKQ, HOXA7, YPEL5, VWF, PLPP7, EIF1, DOK7, NAA11, SPATA25, KCNH1, RAD54L2, IL15RA, RAP2C, PHC1,
WWP1, SLC45A4, AUP1, CHD7, GGT1, ZNF771, HLA-DRB3, KCNIP1, EIF3E, GNLY, GPATCH1, RARS1, HSF2BP, C4A, PNKP, IL12RB2, RPTN, AMBN, KCNK16, THAP5, HOXD3, ANGEL2, IQUB, RPS19BP1, KSR2,
TMPRSS2, AHCYL2, SLC17A2, PRXL2A, ANKS4B, KRTAP5-4, CHCHD6, NDUFB2, SFTPC, SCAI, RPL34, RBM11, H3-4, EPHB1, CMSS1, LIN7A, BCORL1, PROSER3, NKX1-1, GSTZ1, TDRD9, AIM2, SLC25A44, DBNL, SLC36A3,
S100B, RNGTT, SNRNP35, BTLA, KCNB2, CLSTN1, RIOK2, TRAPPC4, EHMT2, FBXO17, NUSAP1, MAP3K9, LIPG, SERPINB10, BCL2L15, ATOX1, RAB2B, CUL1, LOC100288966, TMED5, TCEAL8, STMN4, MRPL54, HAPLN3, POLE4,
SMPDL3B, ADAM33, ING5, MBNL3, DDX43, PRCD, PPP2R1B, NCOR1, RPS2, TMEM38A, GSTA3, KIF3C, SORL1, TBC1D8, ATOH7, PNPLA5, SLC9C1, DLX2, MDFI, SLC35D3, HOXA3, SOHLH1, FBXO15, ZNF593, TTLL4,
SERF1B, ZNF442, DEFA4, NT5M, CCT5, GNPDA2, LYZL1, RDH14, MYT1L, PEAK3, PPFIA4, ALX3, CDKN1B, SPATS2L, DUSP7, BCL2A1, SNAPC1, HSPA6, SNAI1, SPOCK2, GLO1, MAPRE2, RAB3A, ROPN1, SFMBT2,
ABLIM2, NACC2, TIMMDC1, MT1H, VWA2, MAGEL2, CALR, MAPK8IP2, DKK2, GGTLC2, PDGFC, IQSEC3, RNF182, GUCA1ANB-GUCA1A, MRRF, ZNF585A, SHMT1, KHK, VPS11, CDT1, TMEM117, ACTR3C, ARHGEF33, CABCOCO1, PTPRR,
CNGA1, ACSF3, TPM4, SLC4A2, KRT74, SLC2A10, DIPK2A, CCDC42, NISCH, CNTFR, SLC5A7, PLA2G4F, PRG2, COL5A2, CALB2, MRPL51, NR2C2AP, PRRG3, CDH18, ATF7, SDC2, MACROD2, CMC4, CALHM5, RPL12,
SETDB2, TMEM50B, LURAP1L, CEP112, URGCP, FES, SLC22A12, TCP1, RHOQ, USP12, ZSCAN21, MRPL20, EXOC6B, GRIN2C, CAMK1D, PCDHAC1, NME1, TSLIG3A, ATG13, PUS3, GLTP, ARHGAP1, GATA3, CT55, RNASEH2B,
CUZD1, GPNMB, UQCC5, EBF1, PNLIPRP1, ZNF74, KRT24, CCDC172, ALPL, ITIH3, VAMP4, KAT7, ZNF773, XIRP1, MADCAM1, HEATR1, AMMECR1L, FOXK2, ARHGEF39, ZNF501, NDUFB10, ARHGEF12, CD52, SGSM1, DHX8,
SCN2B, PTER, CREG1, RPL31, ENTPD6, FBXW4, ZNF707, TMPRSS11E, MRPS23, DYRK1B, LPCAT3, SLC25A53, KCNQ2, DCAKD, ACSM6, ALG2, PREB, DEAF1, CTSL, TM9SF4, RNF26, RBM39, AREG, BAD, CXCL3,
ATG7, SAYSD1, RGPD1, PES1, TXK, STK38L, PRDM11, SSX3, NHERF2, RHBDD3, PRR7, RPN1, MEPE, TOR1B, SLK, MMADHC, FTSJ3, CATSPERB, GART, CES5A, KRT8, CCNE2, SCN1B, CDX2, MSL3,
SMPD1, ZNF467, TMED4, PPP1R37, MMGT1, DPEP2, FHDC1, S100A13, PTRH1, DENND2B, U2SURP, SNAPIN, HNRNPAB, HNRNPC, CEP89, SPO11, KCNRG, B3GALNT2, RIMKLA, PSMA5, KANK2, GUCA2A, ZC3H7B, ZBTB1, CAPZB,
ST6GALNAC4, B4GALT2, FABP6, ZFHX3, SCG3, SLC5A5, GLE1, IKZF5, DUSP2, SPATA18, RIMS1, CPSF4, NUDT1, RUNX1, CHSY1, PLB1, PLP1, TTC39C, FRMD4A, BAIAP2L2, BRCC3, ING1, KCTD4, TOLLIP, DNAJC5,
PDIK1L, FOS, DPP7, EDRF1, TIMM50, ZGLP1, RHD, FMC1-LUC7L2, GLIPR1, TOE1, HTR7, IBTK, NIT1, TRMT112, RAB11FIP2, DYNLRB2, DNPH1, SYNRG, CTR9, RIN2, PTMA, TOM1L2, NCK1, TMEFF2, YPEL2,
DSE, PAPPA2, CADM1, COQ7, HSPD1, DEFB107A, ST8SIA3, DCSTAMP, SNRPC, TMEM120A, GABRA2, NHLH1, SEPTIN12, TGM1, MRPL58, RAB11FIP1, CCL11, EBI3, SSBP3, TFAP2B, JKAMP, COPS8, PIWIL4, CXCL11, OR51I2,
GJA5, EIF5A2, GPR137B, TXNRD3, PSPC1, AKR1C1, GNA14, KCNN3, PRRT3, ZNF2, TSPYL5, GEMIN6, SCN11A, CD70, RBP1, NANOS1, DROSHA, NALCN, LRRC8C, PLK3, SPAST, HMGB4, FBXL18, EWSR1, FAM76A,
PYCR2, SKP1, KRTAP7-1, ATP6AP1, GPR3, COG4, IMPA1, SAR1B, SCML4, TPSB2, PRKG1, TPM2, RANBP3, SF3A3, RNF123, ABCB7, TBPL1, OR1Q1, GANC, RAB9A, AXIN1, LAMTOR4, DNAL4, FDXACB1, SUCLG2,
ZEB2, TBC1D3L, MRPS9, PRPSAP2, PCNX4, PLEKHG4, CLDND2, TPK1, BRF2, ANKLE2, GNG2, BICDL1, IFT54, ULBP3, CHDH, ABCC10, CCDC14, NPAT, UBR2, NPAS4, ZNF43, SETD5, NLRP11, CEP57, ESAM,
LY9, PRRG4, GJB6, ZBTB46, HSD17B11, MSS51, MGP, GHITM, CARHSP1, CXCL8, OR10A5, CNTN1, NCAPH, FBXL8, ZNF260, LSM6, MTPAP, TRIM63, ZNF415, TNFSF13, SKIC3, CTPS2, DMD, DEDD, ANKZF1,
ZNF100, CCDC77, KDELR2, TRIM42, CCDC126, F13B, BTBD9, FKBP9, MRPL55, FGF9, ARFIP2, ARHGEF1, CYP4F2, SFR1, NDUFA5, ADGRF4, BHMT2, NPAS3, PKIB, SCN3A, SLC47A1, CNTRL, POLDIP2, ATMIN, FAM171A1,
RRM1, NHLRC1, SPTBN2, TMBIM1, ATG14, LMAN1, FKRP, KRTAP15-1, TOR1AIP2, SEL1L3, ST7L, SLC16A4, SMC3, KLRD1, GSPT2, TUT4, NIP7, ZNF45, ZNF254, SERPINA7, INTS12, MANF, KLF7, RAB3B, DUSP6,
FAM187B, ZNRF4, KCNS1, HCRTR1, KRTAP19-3, ELMO3, PTGR2, GLB1L2, RASL11B, MYO9A, DENND4C, ANKRD36C, TTC19, PHLDB2, ZBTB35, MRPL43, SETD1A, TTLL13, CASP2, C1QTNF2, DPF3, PIH1D1, LRRC17, KDM1B, ZNF416,
RBM15B, IL18, CATSPERE, GALNT9, RTTN, DTX3, CCNB1, XPO4, DIDO1, XKR8, GRN, AK3, ARHGAP4, NDE1, TMX3, BEND2, CKAP4, SLITRK6, CLXN, PLN, ZNF843, BMP10, CES4A, GABRR1, SP140,
MED28, TTC5, KHDC1, TOMM6, SIX1, PRDM2, EZHIP, NRM, CSAG3, ZDHHC7, CBARP, PRSS38, TSC22D3, PARD3, ETNK2, VLDLR, EMC3, RAG1, ACSM2B, JMJD6, PCDHAC2, SPIRE1, BCHE, ITGB3, POP7,
VPS9D1, PPL, MICB, MAGEA2B, PDE8B, LRCH1, NR1H2, SESTD1, NAT9, F8A1, SLC43A2, WWC3, BAIAP2L1, STEAP3, INPP5B, CYP4B1, POF1B, PIGB, OR2AG1, OLFML3, CAMTA2, PRICKLE3, NRROS, EFCAB6, PAXBP1,
ARRDC1, SH3BGRL3, INTS11, MTBP, PCDHGB4, OR13A1, SLIRP, FGD2, PGLYRP1, TEDC1, POLGARF, FABP7, NRXN3, MEN1, CXADR, TCEANC2, NRIP3, PTPRG, ROBO2, NOD1, NEK11, TMT1A, PTPRCAP, PYGO2, ZNF497,
ARMCX4, EEF1AKMT4-ECE2, ACOX1, ZCCHC4, PMAIP1, CALCOCO1, DTHD1, GEMIN4, TES, KEAP1, CTSC, ITPRIPL2, PRKDC, COX6C, MLPH, ZSCAN9, GUF1, VPS13A, PIAS1, GUSB, ZFP28, TRIB2, STIM2, CLCN2, VWA1,
PPP3R2, PRR5L, XRCC5, ZNF619, RFLNB, VASP, LTV1, PTPRZ1, CYP2C19, MRPS30, VNN2, P2RY8, LRRC45, OS9, PSMB8, ZNF280D, EYA3, KDELR1, SLC6A12, RABIF, THAP10, CAMK4, BCL2L10, RALGDS, NXN,
MSMO1, IL22RA2, ZNF860, RBM10, TRIM17, GJC2, TMTC3, ACOT4, CENPX, LARGE1, ZDHHC2, PLAGL2, MED14, DPYSL5, ATP5PO, PPT2, FAM241A, LIN52, RASGRF2, MTOR, APPL1, CRISP2, TMEM179B, SUN2, BPIFA3,
PTPN1, IL17RE, IKBKE, ZNF638, ZFAND3, MRPS11, NPDC1, SORCS1, DISP2, TRMT5, EVL, U2AF1, CYLD, RNF121, PTPN13, SLC31A1, KLHL20, MUCL3, PASD1, MCAM, NUDCD1, TEN1, SSX1, KDM5C, MAEA,
CLDN6, MYOF, PCP4, HSPH1, C3AR1, UBAP1, ACTL7A, CELA3A, RCC2, SEPHS2, KCNQ1, MTRF1L, DEFA5, ST14, MAML3, GPN3, PFDN4, KLHL15, NKX6-3, CRB1, RAD54L, GFOD2, WASHC1, TCIM, RAMP1,
AANAT, FOXN4, EIF1AX, KDM2A, APEX1, ZNF584, NUCB2, ZBTB8A, RASL10B, ZNF33A, RPL37, H2BC5, CHD1L, PCNA, PNLIP, PRMT8, LTF, NAA50, CRYBG3, ARV1, MORN3, SCRN3, ZNF679, ADARB2, ULK4,
BEGAIN, CLCA2, ZNF461, RAD21, NHEJ1, CDHR2, SYK, GRM8, LBP, LRIF1, RECQL4, METAP2, BAG2, RBM8A, STBD1, EIF3L, TFCP2, ASB14, F8, NME9, REC8, RAB27A, EEIG1, KYAT1, DAD1,
SRRM5, AHCYL1, CASP5, COPS7B, ERCC8, ABCG8, ABCA6, NYAP1, PTTG1, ACTG2, WNK4, CUL3, LSM10, EPS8L3, GTF3C5, IGFN1, PVRIG, OLFM4, CALHM4, CCL19, ZNF660, RNASE7, RGCC, LHX9, HDDC2,
DHCR24, FAM24B, NYAP2, DCAF4, C5AR2, ABCA3, GABARAPL2, COL5A3, CCDC88A, HOXB4, RNF213, GPANK1, RXRA, PYGB, EIF1AD, SEMA3G, TCN1, RSBN1L, MKX, PEX14, RALB, C1QTNF9, SLC9C2, MPC2, DHX29,
SIRT4, DOP1A, ADAM32, GNAS, SOAT1, CFAP46, NFS1, DCAF11, HELLS, TMT1B, ABCC2, DENND6A, LHFPL6, GTF2IRD2B, RSAD1, MRI1, ZNF512, ENY2, MOB4, IL33, TYMS, SNRPA, HIP1, PDE2A, MMP15,
ZNF426, SLC38A7, DNM3, SPATA31D3, COPS5, PEG10, SDCCAG8, H2BC14, SMAP2, CLCNKB, ZNF683, COL6A2, PRSS33, CHST10, MPST, TEAD4, TMPO, HDGFL2, STK33, SLC5A4, CDC123, CCDC174, RNF227, PTGER3, TRIM68,
AVPR2, SYNPR, RIN3, YIPF5, ZNF577, FADS2, ZFYVE1, PDIA2, CCDC24, PAH, SLC38A5, AP1G1, CLEC4M, GNB1, LCN1, RHPN2, POLR3F, RAP2A, TCF25, APOC3, DYNC2H1, KIAA1191, SCN1A, ABHD14A, GTPBP1,
WASF3, RNF180, DNM1L, IGSF9, PEX16, NBEAL1, PENK, BLOC1S5, MCEMP1, PIN4, HDAC10, KLC1, DPYSL4, CSRNP2, TMEM87B, EME1, CEPT1, APOL2, KCNK2, SLC35A3, SDAD1, MMP21, HBB, RTKN2, ARHGAP12,
ZNF799, PPP1R1A, LRP6, TEX15, LARP7, AGO3, TAOK1, G6PC3, MTA3, KL, ATF4, CLK3, TIMP4, KBTBD3, TRIM46, SH3BP4, CMTR2, SLC2A3, LTK, IPCEF1, PUDP, CLDN12, PLPP1, LMO2, HIVEP2,
CXCR6, ESPNL, MRPL33, COPS4, PGAP6, PEX10, TMEM60, NUP43, CDH4, NANS, SFI1, HHAT, ZMYND11, DNAJC17, OCIAD2, HIPK4, CCDC28B, TTC23, SEC31B, PLSCR1, PDE4DIP, PRODH, AIPL1, PTCHD1, PRKAG3,
ATP11C, SLC2A11, SLC26A6, KCTD6, HCLS1, AMOT, CUL5, DOT1L, PCDHB11, GLI1, CAMLG, CLDN8, SWSAP1, CDNF, EPS15L1, SYNJ2BP, REEP3, SLC16A1, STAT5A, IHO1, ANO9, SYNGR1, NDUFS5, PITX3, ZDHHC11,
RAB5C, TFB1M, KCNA7, F5, EXOC3, TSSK1B, MYOM1, CKS1B, FEZF1, GNL3, DRAP1, BEX2, HIBADH, SLC6A5, SLC6A9, PLAT, SLC6A13, FERMT3, ZNF436, PCDHGB1, CBX8, TP73, NPY5R, CD244, TMEM88,
P2RX5, PPP1R14B, PLCE1, SLC7A6, EIF4H, PIEZO1, VTI1B, ZNF320, WT1, SZT2, RAB23, ATP5IF1, MRAP, ACSF2, ST8SIA1, TTLL9, KLF9, TARS2, CLCA4, OR2A14, RASA4, CLDN5, MYDGF, USP44, CDC42BPA,
NFATC2, CROCC, TRIM3, NIPA1, STRA6, GDF15, TUT7, MS4A14, NSMCE1, NHLRC3, MYH4, CPXM2, FOXK1, ELP3, DHX57, HSD3B2, MALT1, ATXN7L3, FBXL12, DOK6, KLHL8, PSMD9, LY75-CD302, SLC41A3, AEN,
TNFAIP1, FAM185A, SLC10A3, BRD2, PKD1L1, BAX, ATG10, ENTPD2, TMEM185B, BIRC5, SLC9D1, FBXL7, IFT20, BOLL, DNMT3L, KCNH7, KCTD1, ZNF676, B3GAT1, ACAD9, SGSH, VAMP8, LMO4, KLHDC10, HBG2,
ANPEP, RHAG, GMNN, GIPR, HIF1A, NDUFS7, KRT76, ZNF133, RAI1, CCDC69, GIMAP7, POU1F1, RBBP7, AMFR, SPATA13, MAN1B1, PTAR1, BRS3, CAPRIN1, UBE2R2, KRTAP13-3, RIOK3, KRT3, MKRN1, HMX1,
LRR1, NACA2, WDFY1, DRG2, BUD31, ZNF93, DCUN1D5, PTPRA, LCORL, COXFA4, CADPS, USP34, HSF5, ZNF432, CCNO, GSTCD, SLC10A5, ADAMDEC1, STXBP6, RSPH1, MED20, ATPSCKMT, TCAF1, TRAM1, NCDN,
ID2, SIL1, MYLK2, LRP12, MAPK12, BBC3, SLC4A4, ADAM23, SSX4B, MAGEC3, POLR1G, DVL2, GRAP2, CTNNA1, OGFOD1, VWA3A, PPIL4, CA13, ALDH3A1, TJP2, HSDL2, FTH1, H2AC1, MRPL3, OR2M4,
TSEN34, AZIN1, TMEM169, TRMT9B, CNOT10, OSTF1, SLC9B2, CATSPERZ, ZNF583, OR1J4, RREB1, PLA2G1B, PLK5, GALNT15, ZDHHC20, PRAME, ARHGAP22, GPRC5B, LRRC8A, CASTOR1, ZCCHC9, SACK1C, FEZ2, MYO1F, EPYC,
KIF21A, CLEC12B, DRC5, CNOT7, SLC2A12, FADD, CARS2, HSPA5, NRG4, MORF4L2, HELZ, ZNF746, CCL16, NDUFAF5, UNC80, RPA3, SASS6, YJU2B, ST3GAL1, TINAGL1, ZNF555, PSMA7, PRSS35, CDC73, CSN1S1,
CNMD, DCTN6, LRRC38, MEOX2, SMCO3, PPP4R2, ZNF491, CASP4, CSNK1G3, SCGB2A1, TCP11, GALNTL6, SLC30A5, TRIB1, KMT5C, RENBP, ABHD6, SEH1L, CAMK2D, FN1, SPIN2A, SLC35E4, PTPRE, CHMP4C, ACMSD,
PCMT1, EPAS1, SLC6A1, MARK3, PTH2, DNAAF1, GBP1, ATP6V1D, HDGFL1, GABARAPL1, ZFP30, CBR1, CYP2J2, TXNDC5, CYP27A1, PEX5L, ZFAND5, GCNT7, ARL6IP5, LGALS9C, PFN1, LAYN, HTRA4, GRM2, CSNK1D,
MAOB, MINDY1, SLC25A45, ESRRB, XPO5, GRB7, FANCB, CACNA2D1, COQ9, LHCGR, UBE2D1, ATP5MF, RP9, HUWE1, FOXJ3, BOP1, ABO, SERP1, PGM2, GSX2, CRYL1, POC1A, ZFP36L1, SDC1, CNTN3,
SIRT6, NRXN1, CALCRL, PHKA1, COLEC10, F8A2, SLC39A7, ABCA4, XAB2, HCK, MAPK4, HSPE1, MAGED4, OTOG, IFI44, WBP1, TAGLN, ITIH2, KIF22, ARF6, HYI, HIKESHI, PDZD8, H1-5, ESRP1,
PGLS, MARCHF5, HHIPL1, HOOK1, TGM4, PTPN4, DNAJB8, NPTN, MTMR3, RMP64, TGFB1I1, RNF103-CHMP3, TAFA5, VIRMA, LRMDA, DRC4, STOX2, OR7C1, GGNBP2, BCS1L, BDKRB1, ZNF594, PEBP1, USF2, TIPARP,
ERC1, AP2A2, SLC3A1, PYCR3, MDC1, RFX6, C2CD4C, KLF4, PLGLB2, ASCC2, ITPR1, ELMOD3, ESCO1, GUCY2F, LYRM1, CANT1, GRM7, SREK1, SUPT20H, ZNF736, APH1B, SRP54, KLHL13, ALPK3, ZRSR2,
RUFY2, CLIC1, CEP170, IRS4, FLOT2, LSM8, FXYD3, TRIM52, CEMP1, A1CF, IDO1, HECTD3, ZNF202, RBMX2, UGCG, ADAMTS5, ARFIP1, NDUFA7, HELZ2, SAP30, RRH, APBB3, AP4S1, PSMB3, SNX31,
PIK3R1, MMAB, NSF, PINX1, ADGRE1, CATSPER3, ZNF831, HMGXB4, NAGLU, ZDHHC8, TSC22D4, GRSF1, PIGL, CSTF2T, MAP3K5, BCKDHA, NPS, INPP5J, SH2B1, KCNAB1, BECN1, DPCD, CCDC87, SMTNL2, DTX1,
CNGB3, CTTNBP2NL, PTPRU, BMP8B, PSMC3IP, SPTSSB, ADAM10, AGRP, GET4, CPA6, PKN1, MUC21, JAM2, NOMO1, NEK2, METRN, PPEF2, COA6, AFG2A, CORO1C, JTB, JADE2, FRMD6, ABCB1, IL1RN,
MT3, YARS1, DDN, YIPF3, FKBP10, MYBPH, SLC9A3, CALCOCO2, CCM2, TMEM11, MAFK, RBBP8NL, TXNDC9, EMC10, ZNF492, ZBTB18, AIDA, MAP4K2, PNPLA2, EPHX1, EFCAB14, SVOPL, KRT16, ZNRD2, HS6ST2,
RASGEF1C, PRSS36, OGDHL, SHISA5, INTS9, UBIAD1, TULP2, KASH5, RPS28, MAGEE2, TMEM14A, ERCC6L, RNF103, PPP1R15A, DUOXA1, CCDC136, TEK, RNFT1, FAM32A, NOL4, ITPKB, PEX13, SEPTIN3, ZDHHC23, CEP170B,
CPA4, PZP, LYSET, TMEM61, KIFC3, PCDHGC3, HS3ST3B1, GGPS1, PGM3, INSYN1, CTSE, LRRC18, HAUS7, PLCL1, CLDN9, RPL10L, FAM20A, KLF17, DEFB104B, KRT40, KRTAP5-1, LILRB4, IL38, RPL21, G6PC1,
STYX, ESR1, MFNG, HSF2, ZNF732, CFHR1, SGPL1, NRTN, CERCAM, GFOD1, SP3, XG, NCAPG, NONO, CAAP1, LRTOMT, FNBP4, TMEM71, OR1E1, CIRBP, TMPRSS12, CD38, YJU2, AGTR1, CLMP,
YWHAZ, OAS1, TCOF1, HGD, BLZF1, PCDHA5, TRIM15, ATN1, AP2A1, PRKACG, FCER1A, LYL1, NXPH4, DNAJB7, PLCD4, RPS4X, RBM3, LRGUK, SPON1, DEFB104A, CCDC137, UBASH3A, ANXA5, SMG6, CLTCL1,
RNPC3, B4GALT5, TRPC1, POSTN, RPL19, CASP9, NEK4, CTNNBL1, APOB, GPR176, ATF7IP, DYNLT3, CCL25, FASLG, CS, FAM133B, SEPTIN5, HPD, MAP3K1, GALR2, GDF3, LARP1B, GINS3, CHKA, EIF4EBP3,
CACNG4, AKAP9, COL9A3, SERTM1, TMPRSS9, ABL1, FJX1, KLHDC9, MCCC1, CHTOP, ADAMTSL5, KRTAP19-7, NSMF, ZCCHC12, SLC7A4, PHF2, USP30, DNHD1, GDF5, RCOR3, IRX3, DEPP1, UBE2G2, HHIP, CCR7,
FIBCD1, GARS1, PSMD10, LRFN2, ECD, SHANK1, MRPS2, SETD2, SCEL, CLIC2, SHPK, CLEC20A, USP33, ADGRB3, SOX7, PLGRKT, ARID2, BCR, MYBL2, DPEP3, SDF2L1, DDR2, SIGLECL1, TTLL6, FSTL4,
WFDC2, CHD8, MUC5B, PIM2, LGALS1, FRMD5, HSPA8, FLG, GNG7, MNDA, BRD3, ZFAT, TUBB2B, CYSRT1, ZDHHC6, NVL, NAALADL1, DOK3, MYOM3, LMO7, LACTB2, CGAS, PSENEN, PALD1, CAMKK1,
PRKCH, COMMD1, JAK2, ZBTB32, MRPL35, SLC25A15, EGFLAM, TRAF3IP2, TATDN2, CHCHD7, SLC36A1, NLRP4, PRRC2B, POLE, INPP4A, TMEM205, UPF1, RGS19, DNAJC19, EMC2, ELF5, CPT1C, PTDSS2, SRARP, KIF2B,
TOPORS, COPRS, CACUL1, ZNF552, BLTP3A, PPM1B, BAG5, MRPL50, SLC45A2, SSTR2, PABPC4L, LGI3, DIS3L2, OR8D2, SPRR2E, VCP, ZMYND10, MYL1, AIFM3, DBF4, DZIP3, APLP2, CYBRD1, FTCD, SLC15A2,
ROCK2, SKAP1, SERTAD1, PSMD4, MRGBP, LYPD6B, OR5C1, FZD9, RABEPK, TBX6, ANKRD49, BLTP2, TMEM161A, KRTAP4-4, UBA1, PPP2R1A, FZD2, MAPKAPK5, CD44, FMNL1, CERS6, MECOM, PIGH, KIAA1210, HERC1,
NKAPD1, TMEM131, RING1, ATF6B, CD302, ZNF324, NPY1R, DRC7, CPEB1, EGR2, KLC3, NCOA2, EVC2, KIAA0753, COLGALT1, APEH, RETREG3, DNAJC5G, RBM22, TYW1B, GLYAT, CEBPD, SP8, KRT12, NTPCR,
SIGLEC9, BMX, KRTAP3-3, SEMA4G, ERO1B, TAF7, ABCA9, INCA1, WDR48, PCP2, KRTAP10-1, BMF, SYCE3, DDX52, NFASC, APCDD1L, FAM180B, CWH43, ZNF398, AP5B1, PDK2, PAIP2B, AGL, GPR4, SUOX,
MTM1, ZNF726, SYT1, KIF26B, TEX11, RNF10, AMHR2, PSMG1, URB2, STARD5, NEK3, RBFA, HNRNPH1, SMIM8, GSTO1, DPYD, STING1, NR5A1, SCAMP5, PSMG3, ARFGEF3, NTRK1, MTMR4, NFIA, TSEN54,
ZRANB1, MYOM2, DDI1, S1PR5, PALS1, DPM1, TACSTD2, ZNF665, C2CD3, DCUN1D3, UFL1, KCNC3, HEMK2, CRLF2, BYSL, MINDY2, FAM111B, CXCL17, MAU2, BAALC, DPP3, TOR1AIP1, RRAGA, UBE2S, GALC

Gene set: WHOLE BODY
